Organism: Homo sapiens
Source: RegNetwork

Targets (3):
- EGFR (epidermal growth factor receptor)
- FLII (FLII actin remodeling protein)
- TNF (tumor necrosis factor)

Regulator: LRRFIP1 (LRR binding FLII interacting protein 1)
